Compound: PD233331
Species: Homo sapiens
Database: Probes & Drugs

Targets (4):
- AMPC: biochemical pActivity 5.4
- MAPT (microtubule associated protein tau): biochemical pActivity 4.65
- RORC (RAR related orphan receptor C): biochemical pActivity 4.95
- SMN1 (survival of motor neuron 1, telomeric): biochemical pActivity 6.9
